Organism: Canis lupus familiaris
Source: Gene Ontology annotations
Aspect: biological process
Evidence codes: IEA electronic annotation

Genes annotated directly (1):
- TAOK2 (TAO kinase 2): involved in, IEA

GO term: basal dendrite arborization
The process in which the anatomical structures of a dendritic tree are generated on the basal neuron side and organized into dendritic branches.
Identifier: GO:0150020
Parent terms: is a dendrite arborization; is a basal dendrite morphogenesis
